Organism: Homo sapiens
Source: miEAA, NPInter mature

microRNAs (6):
hsa-miR-5688, hsa-miR-1197, hsa-miR-208a-3p, hsa-miR-374a-3p, hsa-miR-495-3p, hsa-miR-374b-3p

microRNA set: NONHSAG022598
